Organism: Rattus norvegicus
Source: Gene Ontology annotations
Aspect: biological process
Evidence codes: ISO sequence orthology

Genes annotated directly (2):
- Entpd1 (ectonucleoside triphosphate diphosphohydrolase 1): acts upstream of or within, ISO
- Entpd2 (ectonucleoside triphosphate diphosphohydrolase 2): acts upstream of or within, ISO

Further genes annotated to more specific terms (72):
- Eno4 (enolase 4)
- Galt (galactose-1-phosphate uridylyltransferase)
- AC110981.1
- AABR07071101.1
- Pfkl (phosphofructokinase, liver type)
- Nudt18 (nudix hydrolase 18)
- Mttp (microsomal triglyceride transfer protein)
- Gpi (glucose-6-phosphate isomerase)
- Entpd4 (ectonucleoside triphosphate diphosphohydrolase 4)
- Enpp1 (ectonucleotide pyrophosphatase/phosphodiesterase 1)
- Eno2 (enolase 2)
- Pfkm (phosphofructokinase, muscle)
- Bcl2l13 (Bcl2-like 13)
- Mfsd8 (major facilitator superfamily domain containing 8)
- Nt5e (5' nucleotidase, ecto)
- Gapdhl2 (glyceraldehyde-3-phosphate dehydrogenase like 2)
- LOC134480898 (glyceraldehyde-3-phosphate dehydrogenase-like)
- Ucp2 (uncoupling protein 2)
- Pkm (pyruvate kinase M1/2)
- Aldoart2 (aldolase 1 A, retrogene 2)
- Hk3 (hexokinase 3)
- Aldoa (aldolase, fructose-bisphosphate A)
- Aldob (aldolase, fructose-bisphosphate B)
- Hkdc1 (hexokinase domain containing 1)
- Fkrp (fukutin related protein)
- Hk2 (hexokinase 2)
- Pfkfb4 (6-phosphofructo-2-kinase/fructose-2,6-biphosphatase 4)
- ENSRNOG00000066746
- Hspa12a (heat shock protein family A (Hsp70) member 12A)
- Hk1 (hexokinase 1)
- Aldoc (aldolase, fructose-bisphosphate C)
- Pkml1 (pyruvate kinase M1/2 like 1)
- Pgam2 (phosphoglycerate mutase 2)
- Tpi1 (triosephosphate isomerase 1)
- Gapdh (glyceraldehyde-3-phosphate dehydrogenase)
- Col6a1 (collagen type VI alpha 1 chain)
- ENSRNOG00000063421
- Galk1 (galactokinase 1)
- Mir100hgl (Mir100 Mirlet7a-2 Mir125b-1 cluster host gene like)
- Pgk1l1 (phosphoglycerate kinase 1 like 1)
- Lipa (lipase A, lysosomal acid type)
- Gck (glucokinase)
- Gapdhl3 (glyceraldehyde-3-phosphate dehydrogenase like 3)
- Foxk1 (forkhead box K1)
- Foxk2 (forkhead box K2)
- Fabp1 (fatty acid binding protein 1)
- Pfkfb2 (6-phosphofructo-2-kinase/fructose-2,6-biphosphatase 2)
- Adpgk (ADP-dependent glucokinase)
- Pgam1 (phosphoglycerate mutase 1)
- AABR07028748.1
- Eno1 (enolase 1)
- Bpgm (bisphosphoglycerate mutase)
- Ampd3 (adenosine monophosphate deaminase 3)
- LOC134481589 (glyceraldehyde-3-phosphate dehydrogenase-like)
- Pgk1 (phosphoglycerate kinase 1)
- LOC134480667 (glyceraldehyde-3-phosphate dehydrogenase-like)
- Pfkfb1 (6-phosphofructo-2-kinase/fructose-2,6-biphosphatase 1)
- Nudt9 (nudix hydrolase 9)
- LOC120096209 (glyceraldehyde-3-phosphate dehydrogenase-like)
- LOC120101714 (glyceraldehyde-3-phosphate dehydrogenase-like)
- Tpi1l2 (triosephosphate isomerase 1 like 2)
- Pgk2 (phosphoglycerate kinase 2)
- Pfkp (phosphofructokinase, platelet)
- Gapdhl10 (glyceraldehyde-3-phosphate dehydrogenase like 10)
- LOC246267 (resection-induced TPI (rs11))
- Tpi1l1 (triosephosphate isomerase 1 like 1)
- LOC108352348
- Pklr (pyruvate kinase L/R)
- Gapdhs (glyceraldehyde-3-phosphate dehydrogenase, spermatogenic)
- Eno3 (enolase 3)
- Pfkfb3 (6-phosphofructo-2-kinase/fructose-2,6-biphosphatase 3)
- LOC134483923 (glyceraldehyde-3-phosphate dehydrogenase-like)

GO term: purine ribonucleoside diphosphate catabolic process
The chemical reactions and pathways resulting in the breakdown of purine ribonucleoside diphosphate, a compound consisting of a purine base linked to a ribose sugar esterified with diphosphate on the sugar.
Identifier: GO:0009181
Synonyms: purine ribonucleoside diphosphate breakdown; purine ribonucleoside diphosphate catabolism; purine ribonucleoside diphosphate degradation
Parent terms: is a purine nucleoside diphosphate catabolic process; is a purine ribonucleoside diphosphate metabolic process; is a ribonucleoside diphosphate catabolic process
Child terms with annotated genes: ADP catabolic process (71); GDP catabolic process (2)
